Organism: Homo sapiens
Source: Harmonizome dataset Reactome Pathways 2014
Set type: pathway

Genes (13):
- AP2A1 (adaptor related protein complex 2 subunit alpha 1)
- AP2A2 (adaptor related protein complex 2 subunit alpha 2)
- AP2B1 (adaptor related protein complex 2 subunit beta 1)
- AP2M1 (adaptor related protein complex 2 subunit mu 1)
- AP2S1 (adaptor related protein complex 2 subunit sigma 1)
- CLTA (clathrin light chain A)
- DNAL4 (dynein axonemal light chain 4)
- DNM1 (dynamin 1)
- DNM2 (dynamin 2)
- DNM3 (dynamin 3)
- NGF (nerve growth factor)
- NTRK1 (neurotrophic receptor tyrosine kinase 1)
- SH3GL2 (SH3 domain containing GRB2 like 2, endophilin A1)

Gene list: Retrograde neurotrophin signalling
Link: http://www.reactome.org/PathwayBrowser/#/R-HSA-177504
